Organism: Mus musculus
Source: Enrichr library MGI Mammalian Phenotype Level 4 2024
Set type: genes associated with a phenotype
Resource: http://www.informatics.jax.org/

Genes (23):
- Abcc4 (ATP-binding cassette, sub-family C member 4)
- Ctsd (cathepsin D)
- Cxcl13 (C-X-C motif chemokine ligand 13)
- Dlk1 (delta like non-canonical Notch ligand 1)
- Eps15 (EGFR pathway substrate 15)
- Fen1 (flap structure specific endonuclease 1)
- Gnb1l (guanine nucleotide binding protein (G protein), beta polypeptide 1-like)
- HLA-DQB1
- Ighm (immunoglobulin heavy constant mu)
- Inca1 (inhibitor of CDK, cyclin A1 interacting protein 1)
- Ltbr (lymphotoxin B receptor)
- Mark2 (MAP/microtubule affinity regulating kinase 2)
- MIR146A
- Mybl1 (Myb proto-oncogene like 1)
- Nfkb2 (nuclear factor of kappa light polypeptide gene enhancer in B cells 2, p49/p100)
- Nkx2-3 (NK2 homeobox 3)
- Npm1 (nucleophosmin 1)
- Pole4 (polymerase (DNA-directed), epsilon 4 (p12 subunit))
- Sfn (stratifin)
- Spib (Spi-B transcription factor (Spi-1/PU.1 related))
- Stk4 (serine/threonine kinase 4)
- Tnf (tumor necrosis factor)
- Tnfsf11 (tumor necrosis factor (ligand) superfamily, member 11)

Gene list: Abnormal Spleen B Cell Follicle Morphology MP:0008470
